Organism: Pseudomonas aeruginosa PAO1
Source: Gene Ontology annotations
Aspect: molecular function
Evidence codes: IEA electronic annotation

Genes annotated directly (1):
- PA2563 (sulfate transporter): enables, IEA

Further genes annotated to more specific terms (1):
PA0846

GO term: secondary active sulfate transmembrane transporter activity
Enables the secondary active transfer of sulfate from one side of a membrane to the other. Secondary active transport is the transfer of a solute across a membrane, up its concentration gradient. The transporter binds the solute and undergoes a series of conformational changes. Transport works equally well in either direction and is driven by a chemiosmotic source of energy. Secondary active transporters include symporters and antiporters.
Identifier: GO:0008271
Synonyms: secondary active sulphate transmembrane transporter activity; sulphate porter activity
Parent terms: is a sulfate transmembrane transporter activity; is a secondary active transmembrane transporter activity
Child terms with annotated genes: sulfate:proton symporter activity (1)
